Kinase: DYRK1A (dual specificity tyrosine phosphorylation regulated kinase 1A)
Organism: Homo sapiens
Source: KEA3, HIPPIE library
Content: binding partners from HIPPIE

Interacting proteins (85):
- ABCD3 (ATP binding cassette subfamily D member 3)
- AMPH (amphiphysin)
- LIN52 (lin-52 DREAM MuvB core complex component)
- XPO1 (exportin 1)
- SFN (stratifin)
- NXF1 (nuclear RNA export factor 1)
- RBL2 (RB transcriptional corepressor like 2)
- DYNLL2 (dynein light chain LC8-type 2)
- APP (amyloid beta precursor protein)
- DNM1 (dynamin 1)
- TBC1D7 (TBC1 domain family member 7)
- RAD54L2 (RAD54 like 2)
- SNCA (synuclein alpha)
- FAM53C (family with sequence similarity 53 member C)
- CCNL2 (cyclin L2)
- SMAD3 (SMAD family member 3)
- GLI1 (GLI family zinc finger 1)
- SRSF4 (serine and arginine rich splicing factor 4)
- SIPA1L1 (signal induced proliferation associated 1 like 1)
- RBL1 (RB transcriptional corepressor like 1)
- EGLN3 (egl-9 family hypoxia inducible factor 3)
- PEA15 (proliferation and apoptosis adaptor protein 15)
- FAM117B (family with sequence similarity 117 member B)
- PRKAR1A (protein kinase cAMP-dependent type I regulatory subunit alpha)
- RNF4 (ring finger protein 4)
- NTRK1 (neurotrophic receptor tyrosine kinase 1)
- SF3B1 (splicing factor 3b subunit 1)
- ISG15 (ISG15 ubiquitin like modifier)
- EP300 (EP300 lysine acetyltransferase)
- PRKACB (protein kinase cAMP-activated catalytic subunit beta)
- GLCCI1 (glucocorticoid induced 1)
- FOXO1 (forkhead box O1)
- TRIM25 (tripartite motif containing 25)
- SUMO1 (small ubiquitin like modifier 1)
- YWHAG (tyrosine 3-monooxygenase/tryptophan 5-monooxygenase activation protein gamma)
- SIRT1 (sirtuin 1)
- CLTC (clathrin heavy chain)
- FOXR2 (forkhead box R2)
- BARD1 (BRCA1 associated RING domain 1)
- CREBBP (CREB binding lysine acetyltransferase)
- SRSF1 (serine and arginine rich splicing factor 1)
- RFPL2 (ret finger protein like 2)
- TROAP (trophinin associated protein)
- MED23 (mediator complex subunit 23)
- LATS2 (large tumor suppressor kinase 2)
- EGLN2 (egl-9 family hypoxia inducible factor 2)
- LZTS2 (leucine zipper tumor suppressor 2)
- RNF169 (ring finger protein 169)
- CREB1 (cAMP responsive element binding protein 1)
- SRSF5 (serine and arginine rich splicing factor 5)
- SLC13A1 (solute carrier family 13 member 1)
- ID2 (inhibitor of DNA binding 2)
- MAP3K1 (mitogen-activated protein kinase kinase kinase 1)
- KIAA0232 (KIAA0232)
- MOV10 (Mov10 RNA helicase)
- LIPH (lipase H)
- CCDC6 (coiled-coil domain containing 6)
- MAP3K5 (mitogen-activated protein kinase kinase kinase 5)
- ESR2 (estrogen receptor 2)
- TRAF3 (TNF receptor associated factor 3)
- PRKACA (protein kinase cAMP-activated catalytic subunit alpha)
- FNTA (farnesyltransferase, CAAX box, subunit alpha)
- BTRC (beta-transducin repeat containing E3 ubiquitin protein ligase)
- CCNA2 (cyclin A2)
- RB1 (RB transcriptional corepressor 1)
- CLASRP (CLK4 associating serine/arginine rich protein)
- FNTB (farnesyltransferase, CAAX box, subunit beta)
- HIPK2 (homeodomain interacting protein kinase 2)
- TBP (TATA-box binding protein)
- SH3GL2 (SH3 domain containing GRB2 like 2, endophilin A1)
- YWHAB (tyrosine 3-monooxygenase/tryptophan 5-monooxygenase activation protein beta)
- NXF2 (nuclear RNA export factor 2)
- LRCH3 (leucine rich repeats and calponin homology domain containing 3)
- TSC1 (TSC complex subunit 1)
- DYRK1A (dual specificity tyrosine phosphorylation regulated kinase 1A)
- BRCA1 (BRCA1 DNA repair associated)
- CTBP1 (C-terminal binding protein 1)
- DCAF7 (DDB1 and CUL4 associated factor 7)
- H2BC3 (H2B clustered histone 3)
- PPP1R3F (protein phosphatase 1 regulatory subunit 3F)
- FAM117A (family with sequence similarity 117 member A)
- DYNLL1 (dynein light chain LC8-type 1)
- PHYHIP (phytanoyl-CoA 2-hydroxylase interacting protein)
- ELAVL1 (ELAV like RNA binding protein 1)
- CCDC8 (coiled-coil domain containing 8 subunit of 3M complex)
